microRNA set: ciliary neurotrophic factor receptor complex (GO:0070110)
Species: Rattus norvegicus
Database: miEAA, GO Annotations indirect mature

microRNAs (1):
rno-miR-17-5p
